MICA (Homo sapiens): relations recorded in curated interaction databases

MICA interacts with AAR2 (IntAct/BioGRID) [PMID 26186194, 28514442]; ADAP2 (IntAct/BioGRID) [PMID 26186194, 28514442, 33961781]; AP1M1 (BioGRID) [PMID 33961781]; ATL3 (BioGRID) [PMID 33961781]; AVP (IntAct/BioGRID) [PMID 28514442]; CLDND1 (BioGRID) [PMID 33961781]; DEFA1 (IntAct/BioGRID) [PMID 28514442]; DEFA1B (IntAct/BioGRID) [PMID 28514442]; DEFA5 (IntAct/BioGRID) [PMID 28514442, 33961781]; DEFB107A (BioGRID) [PMID 33961781]; DEFB107B (BioGRID) [PMID 33961781]; DEFB109B (BioGRID) [PMID 33961781]; DEFB135 (BioGRID) [PMID 33961781]; DEFB136 (BioGRID) [PMID 33961781]; DLK1 (BioGRID) [PMID 33961781]; DNASE1L1 (BioGRID) [PMID 33961781]; EDDM3B (BioGRID) [PMID 33961781]; ELSPBP1 (BioGRID) [PMID 33961781]; EPHA7 (IntAct/BioGRID) [PMID 28514442, 33961781]; ERLEC1 (IntAct/BioGRID) [PMID 26186194, 28514442, 33961781]; F3 (BioGRID) [PMID 33961781]; FLVCR1 (IntAct/BioGRID) [PMID 26186194, 28514442, 33961781]; GGH (IntAct/BioGRID) [PMID 26186194, 28514442]; GPIHBP1 (BioGRID) [PMID 33961781]; H2BC21 (IntAct/BioGRID) [PMID 30021884].
MICA interacts with HCST (HPRD) [PMID 11239445]; HDAC6 (BioGRID) [PMID 35676659]; HMOX2 (BioGRID) [PMID 33961781]; HPN (BioGRID) [PMID 33961781]; IGFL3 (BioGRID) [PMID 33961781]; IL13RA2 (BioGRID) [PMID 33961781]; IL27RA (BioGRID) [PMID 33961781]; IL2RA (BioGRID) [PMID 33961781]; INSL5 (IntAct/BioGRID) [PMID 28514442]; ITM2B (BioGRID) [PMID 33961781]; KIF14 (BioGRID) [PMID 31586073]; KLRC4 (HPRD) [PMID 10426993]; KLRK1 (BIND/IntAct/HPRD) [PMID 10426993, 11239445, 11323699, 21712812]; LCN9 (BioGRID) [PMID 33961781]; LGALS3 (IntAct) [PMID 21712812]; LRFN1 (BioGRID) [PMID 33961781]; LYPD4 (IntAct/BioGRID) [PMID 28514442, 33961781]; MFAP5 (BioGRID) [PMID 33961781]; MICB (BioGRID) [PMID 33961781]; MSMO1 (BioGRID) [PMID 33961781]; MTOR (BioGRID) [PMID 33961781]; MYADM (BioGRID) [PMID 33961781]; NCR3LG1 (BioGRID) [PMID 26186194]; NUP160 (BioGRID) [PMID 33961781]; ORC4 (BioGRID) [PMID 33961781].
MICA interacts with PCDH1 (BioGRID) [PMID 33961781]; PGLYRP3 (IntAct/BioGRID) [PMID 26186194, 28514442]; PGRMC2 (BioGRID) [PMID 26186194]; PHF7 (IntAct/BioGRID) [PMID 26186194, 28514442, 33961781]; POT1 (IntAct/BioGRID) [PMID 21044950]; PRSS8 (BioGRID) [PMID 33961781]; PSCA (BioGRID) [PMID 33961781]; PTPRK (IntAct/BioGRID) [PMID 26186194, 28514442, 33961781]; RAB13 (BioGRID) [PMID 33961781]; RAB35 (BioGRID) [PMID 33961781]; RETNLB (BioGRID) [PMID 33961781]; RPS27A (DIP) [PMID 18230726]; RPS6KA4 (BioGRID) [PMID 33961781]; RYK (IntAct/BioGRID) [PMID 26186194, 28514442, 33961781]; S1PR4 (BioGRID) [PMID 33961781]; SCAMP1 (IntAct/BioGRID) [PMID 26186194, 28514442, 33961781]; SCAMP3 (BioGRID) [PMID 33961781]; SCGB1D1 (IntAct/BioGRID) [PMID 28514442, 33961781]; SEZ6L2 (BioGRID) [PMID 33961781]; SGCA (BioGRID) [PMID 33961781]; SLC39A11 (BioGRID) [PMID 33961781]; SLURP1 (BioGRID) [PMID 33961781]; SPATA31D3 (BioGRID) [PMID 33961781]; SPINK4 (IntAct/BioGRID) [PMID 28514442]; SPPL2B (BioGRID) [PMID 33961781].
MICA interacts with TAFA2 (BioGRID) [PMID 33961781]; TAFA3 (IntAct/BioGRID) [PMID 28514442]; TAFAZZIN (IntAct/BioGRID) [PMID 26186194, 28514442, 33961781]; TCTN1 (IntAct/BioGRID) [PMID 28514442, 33961781]; TGOLN2 (BioGRID) [PMID 35696571]; TMEM106B (BioGRID) [PMID 33545068]; TMEM87A (BioGRID) [PMID 33961781]; TNFAIP2 (BioGRID) [PMID 33961781]; TNFRSF10B (IntAct/BioGRID) [PMID 26186194, 28514442, 33961781]; TNFSF8 (BioGRID) [PMID 33961781]; TNFSF9 (IntAct/BioGRID) [PMID 26186194, 28514442, 33961781]; TNPO2 (IntAct/BioGRID) [PMID 26186194, 28514442, 33961781]; TNPO3 (IntAct/BioGRID) [PMID 26186194, 28514442, 33961781]; TRIM25 (BioGRID) [PMID 29117863]; UBA52 (DIP) [PMID 18230726]; UBB (DIP) [PMID 18230726]; UBC (IntAct/DIP) [PMID 18230726]; VAC14 (BioGRID) [PMID 26186194]; VAMP3 (IntAct/BioGRID) [PMID 26186194, 28514442, 33961781]; VAMP5 (BioGRID) [PMID 33961781]; VIPR1 (BioGRID) [PMID 33961781]; WFDC3 (BioGRID) [PMID 33961781].
MICA is in a complex with HCST (CORUM) [PMID 11239445]; KLRK1 (CORUM) [PMID 11239445].